PD229387
Homo sapiens, Probes & Drugs

Targets (10):
- ALOX15 (arachidonate 15-lipoxygenase): biochemical pActivity 5.1
- AMPC: biochemical pActivity 5.8
- ESR1 (estrogen receptor 1): biochemical pActivity 4.75
- HPGD (15-hydroxyprostaglandin dehydrogenase): biochemical pActivity 4.6
- HSD17B10 (hydroxysteroid 17-beta dehydrogenase 10): biochemical pActivity 5.0
- POLB (DNA polymerase beta): biochemical pActivity 5.5
- PTK2B (protein tyrosine kinase 2 beta): biochemical pActivity 5.68
- RORC (RAR related orphan receptor C): biochemical pActivity 4.75
- TSHR (thyroid stimulating hormone receptor): biochemical pActivity 5.1
- USP2 (ubiquitin specific peptidase 2): biochemical pActivity 5.0
